positive regulation of calcium ion transmembrane transport
Mus musculus, miEAA, miRPathDB GO Biological process mature

microRNAs (3):
- mmu-miR-151-5p
- mmu-miR-16-5p
- mmu-miR-1912-3p
